# neuroligin family protein binding (GO:0097109)

Organism: Mus musculus
Source: miEAA, GO Annotations indirect mature

microRNAs (9):
mmu-miR-129-5p, mmu-miR-136-5p, mmu-miR-297a-5p, mmu-miR-297b-5p, mmu-miR-297c-5p, mmu-miR-592-5p, mmu-miR-669n, mmu-miR-758-3p, mmu-miR-9-5p
